Maple syrup urine disease
Homo sapiens, Human Protein Atlas

Genes (3):
- BCKDHA (branched chain keto acid dehydrogenase E1 subunit alpha)
- BCKDHB (branched chain keto acid dehydrogenase E1 subunit beta)
- DBT (dihydrolipoamide branched chain transacylase E2)
